# Hyperphosphaturia

Organism: Homo sapiens
Source: DisGeNET, all sources
Class: Disease or Syndrome

Score 0.1 to 0.3 (1):
FGF23

Score below 0.1, mostly text-mined (24):
- PTH (parathyroid hormone)
- KL (klotho)
- DMP1 (dentin matrix acidic phosphoprotein 1)
- FGFR1 (fibroblast growth factor receptor 1)
- ACTB (actin beta)
- ACTG1 (actin gamma 1)
- B2M (beta-2-microglobulin)
- BGLAP (bone gamma-carboxyglutamate protein)
- FGF1 (fibroblast growth factor 1)
- FGFR4 (fibroblast growth factor receptor 4)
- GH1 (growth hormone 1)
- HNF4A (hepatocyte nuclear factor 4 alpha)
- ENPP1 (ectonucleotide pyrophosphatase/phosphodiesterase 1)
- PHEX (phosphate regulating endopeptidase X-linked)
- MAPK3 (mitogen-activated protein kinase 3)
- SFRP4 (secreted frizzled related protein 4)
- TCF21 (transcription factor 21)
- UCHL1 (ubiquitin C-terminal hydrolase L1)
- PER2 (period circadian regulator 2)
- ANKH (ANKH inorganic pyrophosphate transport regulator)
- CORO7 (coronin 7)
- TRPM6 (transient receptor potential cation channel subfamily M member 6)
- SLC34A3 (solute carrier family 34 member 3)
- POTEF (POTE ankyrin domain family member F)

UMLS: C0268079
